Organism: Homo sapiens
Source: ChEA3 tissue library, prostate
Content: genes co-expressed with the factor in samples of this tissue

Co-expressed genes (300):
KRT8P30, YR211F11.2, CFAP144P2, DEFT1P, RP11-148O7.2, MTCO1P5, AC013429.4, AC100821.1, TRGJP1, TRBJ2-3, AC093166.1, TRBV7-7, SPCS2P3, OR6K5P, RP11-12N13.1, RP11-492M19.3, CLPSL1, IGKV2D-30, MTCO1P29, HMGN2P24, RP11-790J24.2, CTD-2290C23.1, RP5-1003J2.4, RP11-87N24.1, MAPRE1P3,
RP11-359H3.1, KB-1073A2.1, RPL7L1P8, PRL, RP3-329A5.1, BOLA2P3, RP11-541E12.1, RP11-132M7.2, TRGVA, TUBB3P1, MRPL9P1, TERF1P5, RP11-274B21.5, CTD-2182N23.1, RP1-153P14.3, LYPD2, OR2A5, BOLA3P4, PHKG1P2, GYPB, CTD-2278B20.1, AC010731.6, AC072052.7, RP11-578O24.2, AC024162.2,
HTR3C, RP13-347D8.7, AC005237.2, RPSAP43, RP11-53M11.5, EIF4BP4, RP1-66H9.1, AC083822.2, MTCO1P8, CICP10, CTC-451A6.5, RP11-43P8.2, SLC6A18, MTND4P8, POM121L4P, RP11-552E4.3, AC093084.1, RP11-350G8.4, HTR1E, RP11-357G3.2, RP11-458I4.2, RPS3AP14, C2orf78, RP5-1047A19.6, RP11-485M7.1,
TRBV7-8, RP11-674E16.1, RP11-208G20.3, TRPC7, RP4-778K6.1, TRH, RP11-241J12.1, DEFA1, RP11-311H10.7, NKX6-3, RP11-62G11.1, HCRTR2, OR7E100P, IGKV5-2, ARL4AP2, RP11-1396O13.1, RPS23P9, DNAJC19P8, AC004840.8, RP11-220I1.4, SPACDR, CTA-313A17.5, HMGB1P17, OR7E154P, HNRNPA1P22,
FAUP2, NDUFB4P1, RP11-12D24.6, MRPL42P2, AC125634.1, RP11-678D18.1, RP3-382I10.3, LAGE3P1, EPO, KLF4P1, RPL12P25, TRGVB, AC008264.4, CTB-152G17.5, RP11-392O18.2, RPL36AP29, RP11-802O23.4, RP11-402L5.2, ENPP7P11, GPR20, RP11-346C16.1, RP3-340B19.2, ANKRD66, RPL23AP84, RBM22P4,
IGKV1D-12, PGM5P4, RP11-193I22.2, RPS14P4, RP11-374M1.11, IGKV2-38, LVRN, RP3-418A9.3, AL772307.1, PPP1R2B, RP11-346C16.2, RPS26P21, RP4-744I24.4, RP11-480N24.4, RP11-577H5.1, RP5-933K21.2, RP5-966M1.5, IGKV3D-11, RP11-588L15.1, CCT7P1, PDLIM1P4, HOXA10-HOXA9, RP11-71H17.1, RIPPLY2, RP1-97D16.1,
RP11-265B8.5, OR2S1P, AL121657.4, RP11-17P16.2, OR2A13P, RP11-333E13.2, AC023271.1, CTC-756D1.1, RP11-537I16.2, CA1, AC104057.1, FBLL1, BRAFP1, GTF2IP23, RP11-12A2.1, RP11-432B6.1, RPL29P11, OR13J1, LTO1P1, PCDHB17P, RP11-501M7.1, RP11-20L24.1, ZBTB8OSP1, RP11-651P23.2, RP11-405L18.4,
KCNK17, PKMP3, DEFA4, CNTNAP3P5, TMEM270, SLC10A5P1, SPACA3, OR1F12P, SHISAL2B, RP11-46B11.2, CAMP, RP11-446H18.1, HRCT1, UNC93A, SEPTIN14P2, CRYGN, KRT8P31, MEP1A, RP13-580B18.1, DLX5, SLURP1, KCNMB3P1, AC096579.13, RP11-648L3.1, PURG,
FGF17, GTF2A1L, AF186192.5, PRR18, CTD-2339M3.1, RP11-592P9.3, DEFA3, RP11-974F13.1, RP5-874C20.7, AC010468.1, AC108479.2, TUBB4BP2, RP3-395C13.1, CTB-2L9.1, RP11-458F8.1, TEX44, PRDX1P1, TRGV6, AC012512.1, RP11-277I20.3, NAT16, DLX6, RPS24P6, TIMD4, RPSAP29,
AC132008.1, RP11-367G18.2, ZNF602P, RP11-475I24.1, AC009014.3, AC017035.2, AC004945.1, CRIP3, CIMIP2B, PNOC, SVOPL, RP11-379K17.9, RPL23AP25, MTND3P25, TPT1P5, WDR86, PRRT4, RPS20P4, SIT1, AC009237.2, RP11-467H10.1, BNIP3P42, RP11-365F18.1, AC006033.22, RPSAP9,
RBAK-RBAKDN, ELFN1, FRMD1, OR6R1P, ENPP7P14, RP4-595K12.1, RPL12P44, RP11-12A20.10, RP11-154P18.2, HEY2, MDGA1, RPSAP47, DEFA1B, ALG1L3P, MTCO3P9, RP11-395C3.1, RPS10P14, CRYZP1, AC006987.4, OR2B6, RP1-13D10.2, SNRPCP3, CRIPTOP6, CCDC152, GCK,
COL1A2, LARP1P1, MDH1B, TRIM50, GLYATL3, SSXP10, AC007679.4, AGXT2, RP11-163E9.1, PCDHGA3, GRID2IP, SPATC1, UGT3A2, CYP4F60P, HNRNPA1P61, SUGCT, SLC6A7, RPL23AP97, PGAM1P6, APOM, FOSL1P1, RP11-144O23.22, ATP6V1G2, ZMAT4, KLHL32

Transcription factor: NEUROG2 (neurogenin 2)
